Organism: Homo sapiens
Source: GenCC gene-disease validity submissions

Genes (1):
- SNRNP200 (small nuclear ribonucleoprotein U5 subunit 200): definitive (autosomal dominant, ClinGen) PMID:16612614 PMID:19710410

Disease: SNRNP200-related dominant retinopathy
Identifier: MONDO:0800098
